Ubp1 (upstream binding protein 1)
Mus musculus, DoRothEA, low-confidence levels D and E

Confidence scale: A (highest, curated) to E (lowest, predicted from motifs or co-expression)

Confidence E, positive mode of regulation (850):
Eif2b1, Tubgcp5, Abcd3, Kdm1a, Ppp1r8, Tmem248, Yipf5, Bms1, Pola1, Mettl16, Ube2g2, Cpsf2, Bora, Rnaseh1, Map3k7, Ccdc6, Acot9, Brwd3, Ddx20, Mapkapk5, Btbd7, Shld2, Mfn1, Tgfbrap1, Srpk1,
Dhx33, Gtf3c4, Baz1b, Picalm, Ocrl, Atad1, Ireb2, Zcchc4, Stk4, Rab12, Gmfb, Zc3h8, Chd9, Papola, G3bp1, Mtrf1l, U2surp, Asxl2, Itgb1bp2, Usp39, Ralgapb, Nemf, Cept1, Akt1, Iws1,
Terf2, Rad50, Vkorc1l1, Rbm17, Rprd1b, Dnajc10, Airim, Kpna3, Suz12, Phf12, Birc6, Vps13b, Gsk3b, Tmed7, Leprot, Aarsd1, Dhx29, Dffa, Trappc10, Usp33, Ythdf1, Acer3, Ttc13, Ino80, Rc3h2,
Lsm8, Setd3, Rbm27, Eml4, Dtd2, Uggt1, Tex10, Ankrd17, Gpn2, Synj1, Clock, Erap1, Prmt3, Armc1, Syncrip, Bace1, Fhip2a, Golt1b, Tor1a, Vps36, Wapl, Vma21, Pcyt1a, Tmem184c, Rngtt,
Skic3, Taf1, Mtdh, Efcab14, Tasor2, Lrrc8b, Cep104, Pura, Zfp146, 3110001I22Rik, Rad54l2, Ythdc2, Fuca2, Pum1, Naa35, Stt3b, Slc71a2, Setd7, Psma6, Zyg11b, Naa25, Srsf2, Dr1, Chm, Khsrp,
Usp7, Mtmr9, Psmd11, Psma4, Septin7, Man1a2, Mtor, Ddx46, Trdmt1, Sh3glb1, Gigyf2, Trpm7, Armc8, Mtrr, Nsmaf, Rfx5, Mcm3, Mosmo, Tnks, Nsun2, Tbcel, Ppp4r1, Kdsr, Ncbp1, Ptpn11,
Larp1, Prrc1, Tmem64, Arel1, Fastkd2, Avl9, Bloc1s6, Nup155, Trappc6b, Ryk, Gnb1, Usp1, Ccnt2, Phf20l1, Dhx30, Utp20, Uba3, Ap3m1, Ddx52, Rnf111, Dusp12, Rif1, Mix23, Cul4a, Rock1,
Dnajc13, Usp8, Dctn5, Tada1, Zfp595, Sdad1, Actl6a, Usp14, Qser1, Gmps, Adnp, Ipo8, Bpnt2, Cdc50a, Prdm4, Ccar1, Hnrnph1, Mbnl1, Tmed8, Klhl18, Psmc6, Tnks2, Gpr180, Mcmbp, Hectd1,
Sacs, Cul1, Mettl8, Klhl42, Naa30, Usp42, Rmp64, Ubxn2b, Rbm25, Mapk1, Memo1, Polr3f, Septin2, Rnf14, Ltv1, Idh3a, Poglut1, Pabir2, Sephs1, Gstcd, Cog2, Ywhab, Wdr26, Scaf4, Rwdd4a,
Wdr82, Ccnyl1, Setd6, Taf5l, Nars1, Amotl1, Ecpas, Pigx, Socs4, Tyw5, Wrn, Tmem181a, Ddx1, Etv6, Med1, Usp24, Suds3, Trappc13, Crk, Ccar2, Rps6kc1, Lsm14a, Brd7, Fbxo22, Chd4,
Prkci, Prkaa1, Far1, Bltp3a, Tnpo1, Med13, Csnk1a1, Ufd1, Cpsf6, Fkbp14, Atr, Git2, Dhx36, Maml1, Pawr, Exoc5, Cdc27, Pikfyve, Ddhd2, Senp5, Hmgxb4, Slc33a1, Rock2, Yaf2, Gnptab,
Gnpda2, Phtf1, Gls, Slc9a6, Galnt1, Senp1, Cox18, Kif2a, Zmym4, Nup50, Scfd1, Rnmt, Armcx5, Ro60, Paxip1, Jade3, Noc3l, Zfp457, Rhbdd1, Hdac2, Dlg1, Gtf2h2, Rdh11, Khdrbs1, Cdk13,
Atic, Paip1, Mtx3, R3hdm1, Tmem167, Cdc23, Cdc42se2, Kdm3b, Fam13b, Lrp6, Tmx3, Med14, Meioc, Ptpn4, Ctcf, 6030458C11Rik, Atp6v1c1, Cnot7, Fam199x, Vps54, Sike1, Fubp1, Slc25a32, Wdr7, Sltm,
Caprin1, Heatr1, Far2, Flvcr1, Ciao1, Slc25a16, Lemd3, Hcfc2, Rabggtb, Uri1, Pwwp2a, Uevld, Cog3, Xpot, Pik3r4, Iars1, Ddx42, Kpna6, Nom1, Tmem43, Zzz3, Scaf8, Trip12, Foxj3, Gtf2h1,
Eogt, Setx, Ndc1, Smarcc1, Mkrn2, Map2k4, Lrrc40, Cask, Ube3c, Wdr20, Usb1, Fam3c, Dcun1d1, Fbxo38, Trnt1, Btaf1, Cenpl, Cpeb4, Patl1, Eif4g3, Hnrnpk, Dnajc16, Ssb, Sft2d2, Larp7,
Otud6b, Ripk1, Hars1, Pde12, Psmd5, Trim33, Ppp2r5e, Rspry1, Purb, Naa16, Smarce1, Bmp2k, Ubfd1, Eif2ak2, Ap1g1, Frg1, Degs1, Scyl2, Tmem267, Qrich1, Proser1, Bdp1, Sgms1, Ltn1, Prkdc,
Pggt1b, Pds5b, Xpo4, Topbp1, 5730409E04Rik, Gapvd1, Sec63, Nup54, Cd47, Rnf34, B230219D22Rik, Zfp507, Prpf4b, Cul5, Atp6v1a, Med4, Ss18, Rab22a, Gfm1, Ccnj, Ppat, Stxbp3, Dis3l, Akap8, Dpy19l1,
Bcl2l2, Psmd12, Dpy19l3, Uhrf2, Ddx18, Pank3, Zfp326, Frs2, Hnrnpr, Msh6, Fktn, Tomm70a, Paqr3, Abraxas2, Nudt21, Macf1, Thap12, Wdr36, Nktr, Cep76, Tpmt, Rtf1, Supv3l1, Gpatch2, Gk5,
Fbxw11, Mier3, Zscan29, Arpc5, Msto1, Psme4, Degs1l, Rint1, Rpgrip1l, Rev3l, Pcnx1, Tbl1xr1, Rars1, Zfp800, Ubr7, Ssh1, Ap4e1, Mob1a, Bag5, Zbtb40, Chd1, Pum2, Rbsn, Usp47, Stat1,
Fbxo30, Pkp4, Dcaf7, Pafah1b1, Prorp, Csrnp2, Rps6ka3, Anapc1, Asb7, Btbd10, Slc30a6, Tsn, Rab11fip2, Fubp3, Crcp, Tmem87b, Zbtb24, Tbccd1, Cstf3, Pdss1, Itch, Tnpo2, Kif5b, Supt16, Selenoi,
Mrpl42, Tmem33, Skic8, Pofut1, Tcof1, Tpp2, Klhl20, Hmgb1, Acvr2a, Atg16l1, Yy1, Arcn1, Actr8, Tlk2, Edem1, Ino80d, Ift54, Utp15, Cdk8, Rbm26, Polr2b, Mier1, Kras, Ddx55, Nin,
Ppp4r3a, Tsen15, Necap1, Tubgcp3, Trim37, Hnrnpul2, Pnpt1, Cand1, Haus2, Nlk, Ap5m1, Pwp1, Nfe2l3, Zbtb35, Cbl, Rrp15, Ddx41, Dnajb14, G2e3, Spdl1, Mtpap, Mycbp, Ftsj1, Sec61a2, Suv39h2,
Dhx38, Acot10, Lrrc58, Cip2a, Eif4enif1, Dnajc8, Polr3a, Thumpd3, Stx6, Trappc8, Asph, Zfr, Trappc11, Rfx7, Agps, Bnip2, Tyw3, Top2b, Dhx15, Enah, Commd2, Wdr75, Mib1, Zfy2, Sco1,
Nup205, Entpd7, Qtrt2, Fbxw2, Lmbr1, Evi5, Mdn1, Insig2, Mcph1, Nudcd2, Tbp, Zkscan8, Ankrd40, Ahctf1, Krr1, Ap1ar, Smad4, Atp6v0a2, Dpp8, Rnf145, Usp10, Cyrib, Kdm5a, Ncbp2, Ddx19b,
Nol11, Ccdc82, Haus6, BC005624, Ago3, Tcerg1, Cdk12, Aagab, Efr3a, Cbx3, Taf2, Ahcyl1, Rad1, Prkar2a, Eif2ak4, Ywhaz, Rpp14, Dhx57, Usp45, Ankib1, Arrdc4, Nup93, Actr2, Glyr1, Dicer1,
Ube2k, Zfp398, Adss, Lsg1, Srrd, Setd2, Ado, Kdm4a, Brd3, Dcaf1, Xpo7, Aqr, Pds5a, Napg, Rprd1a, Slc11a2, Nup50l, Psmd1, Itpripl2, Spg21, Rap2a, Glrx3, Wdhd1, Hipk1, Shoc2,
Thoc2, Dnajc24, Api5, Timm23, Nfyb, Wrnip1, Snx14, Akap11, Rab3gap2, Ccnt1, Exosc6, Atg5, Nup107, Sel1l, Rrp1b, Cep83, Tgfbr1, Fam20b, Nup160, Desi2, Atrx, Chfr, Zfp280c, Sp3, Sec24b,
Ppp4r3b, Mysm1, Taok1, Macroh2a1, Ddx19a, Gen1, Raf1, Slc25a46, Lbr, Angel2, Tmtc4, Atp13a3, Msl3, Zmynd11, Srsf10, Wdr20rt, Dhx9, Sbno1, Mbd2, Surf6, Dync1li2, Glmn, Zfp738, Nae1, Relch,
Zfp91, Cfap97, Cnot6, Nol9, Sfpq, Sprtn, Mapk9, Eif4e, Fam91a1, Ric8b, Atp11c, Rbm12, Opa1, Thrap3, Nbn, Smarcd1, Obi1, Ctnnb1, Uba5, Tardbp, Cyp11a1, Kpna1, Ei24, Set, Celf1,
Snrnp40, Ipo9, Tiprl, Rars2, Cpsf3, Xpo6, Ankfy1, Zfp655, Trim44, Ccdc88a, Smc5, Rbbp4, Recql, Sugp2, Creb1, Uhmk1, Ankrd27, Ice1, Top1, Aktip, Ints2, Sacm1l, M6pr, Mtmr12, Slc35b4,
Cdc40, Clip1, Nup153, Smarcad1, Adar, Fam204a, Xrcc5, Pphln1, Ibtk, Chd8, Senp6, Uvrag, Chuk, Dcaf10, Ufm1, Dcp1a, Snx1, Rbm28, Tbk1, Sec23ip, Dclre1b, Mga, Adat1, Srrm1, Psmd6,
Gorab, Sec23a, Opn1sw, Fbxo9, Abcb10, Ewsr1, Prpf40a, Fbxo11, Luzp1, Tmco1, Plrg1, Zc3h14, Scaf11, Ric1, Cbx5, Gpr107, Ammecr1, Asah2, Sar1a, Suco, Pcgf6, Msantd3, Ints10, Pbrm1, Pik3c3,
Rpap3, Trit1, Hspa14, Edrf1, Rabl3, Lnpep, Ago1, Trio, Styx, Map3k2, Entpd4b, Mtmr6, Emc1, Tgoln1, Rbak, Sf3a3, Tmx1, Dnmt1, Usp16, Ccnc, Rabep1, Pias2, Clint1, Ash1l, Parg,
Dnm1l, Elavl1, Eif5a2, Cstf2, Alkbh8, Hspa13, Ubxn4, Nr2c2, Dyrk1a, Slc25a24, Pgm3, Ublcp1, Ptdss1, Tes3-ps, Psma3, Dnajc2, Usp12, Ddhd1, Zfy1, Entpd4, Zfp953, Exog, Lpgat1, Pom121, Sgtb
